neurodevelopmental disorder with hypotonia, neuropathy, and deafness
Homo sapiens, GenCC gene-disease validity submissions

Identifier: MONDO:0060496

Genes (1):
- SPTBN4 (spectrin beta, non-erythrocytic 4): definitive (autosomal recessive, ClinGen) PMID:11086001 PMID:11528393; strong (autosomal recessive, Illumina) PMID:11086001 PMID:11528393; strong (autosomal recessive, Labcorp Genetics (formerly Invitae)) PMID:11528393 PMID:28540413; strong (autosomal recessive, PanelApp Australia) PMID:33772159; 1 more
